# molecular function activator activity (GO:0140677)

Organism: Rattus norvegicus
Source: miEAA, GO Annotations indirect mature

microRNAs (23):
- rno-let-7a-5p
- rno-miR-124-3p
- rno-miR-138-5p
- rno-miR-139-5p
- rno-miR-140-5p
- rno-miR-17-5p
- rno-miR-181a-5p
- rno-miR-18a-5p
- rno-miR-19b-3p
- rno-miR-200a-3p
- rno-miR-206-3p
- rno-miR-29a-3p
- rno-miR-30a-5p
- rno-miR-30b-5p
- rno-miR-30c-5p
- rno-miR-320-3p
- rno-miR-34a-5p
- rno-miR-378a-3p
- rno-miR-499-5p
- rno-miR-542-3p
- rno-miR-93-5p
- rno-miR-98-5p
- rno-miR-9a-5p
